Set: GOMF_PHOSPHATIDYLINOSITOL_KINASE_ACTIVITY
Species: Mus musculus
Database: MSigDB 2026.2.Mm, GO molecular function
Description: phosphatidylinositol kinase activity
Exact source: GO:0052742

Members (24):
- Atm (ataxia telangiectasia mutated)
- Ipmk (inositol polyphosphate multikinase)
- Pi4k2a (phosphatidylinositol 4-kinase type 2 alpha)
- Pi4k2b (phosphatidylinositol 4-kinase type 2 beta)
- Pi4ka (phosphatidylinositol 4-kinase alpha)
- Pi4kb (phosphatidylinositol 4-kinase beta)
- Pik3c2a (phosphatidylinositol-4-phosphate 3-kinase catalytic subunit type 2 alpha)
- Pik3c2b (phosphatidylinositol-4-phosphate 3-kinase catalytic subunit type 2 beta)
- Pik3c2g (phosphatidylinositol-4-phosphate 3-kinase catalytic subunit type 2 gamma)
- Pik3c3 (phosphatidylinositol 3-kinase catalytic subunit type 3)
- Pik3ca (phosphatidylinositol-4,5-bisphosphate 3-kinase catalytic subunit alpha)
- Pik3cb (phosphatidylinositol-4,5-bisphosphate 3-kinase catalytic subunit beta)
- Pik3cd (phosphatidylinositol-4,5-bisphosphate 3-kinase catalytic subunit delta)
- Pik3cg (phosphatidylinositol-4,5-bisphosphate 3-kinase catalytic subunit gamma)
- Pik3r1 (phosphoinositide-3-kinase regulatory subunit 1)
- Pik3r6 (phosphoinositide-3-kinase regulatory subunit 6)
- Pikfyve (phosphoinositide kinase, FYVE type zinc finger containing)
- Pip4k2a (phosphatidylinositol-5-phosphate 4-kinase, type II, alpha)
- Pip4k2b (phosphatidylinositol-5-phosphate 4-kinase, type II, beta)
- Pip4k2c (phosphatidylinositol-5-phosphate 4-kinase, type II, gamma)
- Pip5k1a (phosphatidylinositol-4-phosphate 5-kinase, type 1 alpha)
- Pip5k1b (phosphatidylinositol-4-phosphate 5-kinase, type 1 beta)
- Pip5k1c (phosphatidylinositol-4-phosphate 5-kinase, type 1 gamma)
- Pip5kl1 (phosphatidylinositol-4-phosphate 5-kinase-like 1)
